# regulation of secretion by cell

Organism: Homo sapiens
Source: Harmonizome dataset GO Biological Process Annotations 2015
Set type: biological process

Any process that modulates the frequency, rate or extent of secretion by cell. (Gene Ontology, GO_1903530)

Genes (567):
AACS, ABCC8, ABL1, ABL2, ABR, ACHE, ACVR1C, ADAM8, ADAM9, ADCYAP1, ADIPOQ, ADORA1, ADORA2B, ADORA3, ADRA2A, ADRA2B, ADRA2C, ADRB1, AGT, AGTR2, AIM2, AKAP5, ALOX15B, ANG, ANGPT1,
ANKRD1, ANXA1, ANXA4, AP1G1, APOA1, APOA2, ARFIP1, ARRB1, ATG5, ATP6AP1, AVP, AVPR1A, B4GALT1, BAD, BANK1, BCR, BLK, BMAL1, BMP6, BMP8A, BRAF, BRSK2, BTN2A2, C1QTNF1, C1QTNF12,
C1QTNF3, C2CD2L, C2CD4A, C2CD4B, C5, C5AR2, CACNA1A, CACNA1C, CACNA1D, CACNA1E, CACNA1G, CACNA1H, CACNA2D2, CADM1, CADPS2, CAMK2A, CAPN10, CARD8, CARMIL2, CARTPT, CASP1, CASP5, CCKAR, CCL19, CCL3,
CCL5, CCR2, CCR7, CD14, CD2, CD274, CD276, CD300A, CD34, CD38, CD40, CD40LG, CD58, CDK16, CDK5, CDK5R2, CHD7, CHGA, CHIA, CHMP2A, CHMP6, CHRM3, CHRNA3, CHRNA4, CHRNA6,
CHRNB2, CHRNB4, CIDEA, CLEC4E, CLEC5A, CLEC6A, CLEC9A, CLOCK, CLTRN, CNR1, CPB2, CPLANE2, CPLX1, CPLX2, CPLX3, CPLX4, CPT1A, CREB1, CRH, CRHBP, CRHR1, CRISP1, CRP, CRTAM, CRY1,
CSF1R, CXCL12, DNAJC1, DNM1L, DOC2A, DOC2B, DPH3, DPYSL2, DRD2, DRD3, DRD4, DTNBP1, EDN1, EDN3, EFNA5, ENSA, EPHA5, ERP29, F2R, F2RL1, FAM3D, FCER1A, FCER1G, FCN1, FER,
FERRY3, FES, FFAR1, FFAR2, FFAR3, FFAR4, FGA, FGB, FGF23, FGG, FGR, FKBP1B, FOXA2, FOXF1, FOXP1, FOXP3, G6PC2, GAB2, GAL, GALR1, GAS6, GATA3, GCG, GCK, GDF9,
GDNF, GHRH, GHRHR, GHRL, GHSR, GIP, GIPR, GJA1, GJA5, GLMN, GLP1R, GLRA1, GLUD1, GLUL, GOLPH3, GOLPH3L, GPAM, GPER1, GPLD1, GPR68, GRIK5, GRK2, GRM7, HADH, HAP1,
HCAR2, HCRT, HGS, HIF1A, HLA-E, HMGCR, HMOX1, HNF4A, HRH3, HTR1A, HTR1B, HTR2A, HTR2B, HTR2C, HTR6, HYAL2, IFNA2, IFNAR1, IFNG, IL10, IL11, IL13, IL1A, IL1B, IL1RAPL1,
IL1RN, IL2, IL26, IL33, IL33R, IL36RN, IL4R, IL5, IL6, ILDR1, INHA, INHBA, INHBB, INS, IQGAP1, IRF3, IRS1, IRS2, ISL1, ITPR1, ITPR2, ITPR3, JAK2, KCNA2, KCNA5,
KCNB1, KCNC2, KCNC3, KCNC4, KCNG2, KCNJ11, KCNMB4, KCNN4, KCNS3, KISS1R, KRT20, LAMP1, LEP, LGI3, LGR4, LIF, LILRB1, LRP5, LRRC32, LRRK2, LYN, MAOB, MARCKS, MCU, MEF2C,
MIDN, MIF, MS4A2, MTNR1B, MYO18A, MYRIP, NAPA, NCS1, NDUFAF2, NEUROD1, NF1, NGF, NKX3-1, NKX6-1, NLGN1, NLGN2, NLRP1, NLRP10, NLRP12, NLRP2, NLRP3, NMB, NMU, NOD2, NOS2,
NOTCH1, NPFF, NPVF, NPY2R, NPY5R, NR0B2, NR1D1, NR1H2, NR1H3, NRXN1, NSF, NTRK2, OGA, OPRM1, OR51E2, OSM, OXCT1, OXT, OXTR, P2RX7, P2RY1, P2RY12, P3H1, PAEP, PANX1,
PASK, PAX6, PAX8, PCK2, PCLO, PCSK1, PDCD6IP, PDE3B, PDE8B, PDPK1, PDX1, PER2, PFKFB2, PFKL, PFKM, PFN2, PHPT1, PIK3C3, PIM3, PINK1, PKDREJ, PLA2G1B, PLA2G6, PLB1, PLCB1,
POMC, PPARD, PPIA, PPID, PPP3CA, PPP3CB, PRKACA, PRKACB, PRKACG, PRKAR1A, PRKAR1B, PRKAR2A, PRKAR2B, PRKCA, PRKCE, PRKCZ, PRKN, PSMD9, PTGER4, PTPN11, PYCARD, PYDC1, RAB10, RAB11FIP1, RAB11FIP3,
RAB11FIP5, RAB12, RAB15, RAB21, RAB26, RAB27A, RAB27B, RAB2B, RAB33B, RAB37, RAB3A, RAB3B, RAB3C, RAB3D, RAB3GAP1, RAB40A, RAB40AL, RAB40B, RAB40C, RAB5A, RAB7A, RAB8A, RAB8B, RAB9A, RABGEF1,
RALA, RALB, RAP1A, RAP1B, RAPGEF3, RAPGEF4, RASEF, RASL10B, RBP4, REST, RETN, RFX3, RFX6, RGCC, RHBDD3, RHBDF1, RHBDF2, RIMS1, RIMS2, RIMS3, RIMS4, RPH3A, RPH3AL, RSAD2, RUNX1,
SAA1, SCAMP5, SCG5, SDC1, SDC4, SDCBP, SEC11A, SEC11C, SEC24A, SEPTIN5, SERGEF, SERP1, SERPINA10, SFRP1, SIDT2, SIRT4, SLC16A1, SLC25A4, SLC25A5, SLC25A6, SLC2A1, SLC2A2, SLC30A1, SLC30A8, SLC8B1,
SNAP25, SNCA, SNCAIP, SNCG, SNF8, SNX4, SNX6, SOX11, SOX4, SPCS1, SPCS2, SPCS3, SPHK1, SPINK1, SPINK13, SRC, SREBF1, SRGN, SRI, SSC5D, SSTR3, SSTR5, STAM, STX1A, STX1B,
STX4, STXBP1, STXBP2, STXBP3, STXBP4, STXBP5, STXBP5L, STXBP6, SYBU, SYK, SYN1, SYT1, SYT10, SYT11, SYT12, SYT13, SYT14, SYT16, SYT17, SYT2, SYT3, SYT4, SYT5, SYT6, SYT7,
SYT8, SYT9, SYTL1, SYTL2, SYTL3, SYTL4, SYTL5, TAC1, TACR1, TACR2, TARDBP, TC2N, TCF7L2, TEK, TFAP2B, TGFB1, TGFB2, TGFB3, TLR1, TLR10, TLR2, TLR4, TLR5, TLR6, TLR8,
TLR9, TMF1, TNF, TNFRSF14, TNFRSF21, TNFRSF4, TNFRSF9, TNFSF11, TNFSF15, TNFSF4, TRAF2, TRAF6, TRH, TRIM16, TRIM27, TRIM9, TRPV6, TSG101, TWIST1, UCN, UCN2, UCN3, UCP2, UNC13A, UNC13B,
UNC13D, UQCC2, UTS2, VAMP2, VAMP3, VAMP7, VAMP8, VEGFC, VPS4A, VPS4B, VTCN1, WNT5A, XBP1, ZNF384, ZP2, ZP3, ZP4

Link: http://amigo.geneontology.org/amigo/term/GO:1903530
